Organism: Pseudomonas aeruginosa PAO1
Source: Gene Ontology annotations
Aspect: molecular function
Evidence codes: IEA electronic annotation

Genes annotated directly (1):
- cobP (bifunctional adenosylcobinamide kinase/adenosylcobinamide-phosphate guanylyltransferase): enables, IEA

GO term: cobinamide phosphate guanylyltransferase activity
Catalysis of the reaction: adenosylcobinamide phosphate + GTP + 2 H+ = adenosylcobinamide-GDP + diphosphate.
Identifier: GO:0008820
Synonyms: adenosylcobinamide-phosphate guanylyltransferase activity; GTP:adenosylcobinamide-phosphate guanylyltransferase activity; GTP:cobinamide phosphate guanylyltransferase activity
Parent terms: is a guanylyltransferase activity
